Organism: Saccharomyces cerevisiae S288C
Source: Saccharomyces Genome Database phenotype annotations

Genes whose perturbation gives this phenotype (1):
- BNA2 (dioxygenase BNA2): overexpression, classical genetics, ~2.9-fold increase in 3-hydroxyanthranilate, a metabolite in the late steps of the core NAD+ (BNA) b PMID:32493904

Phenotype: chemical compound accumulation: increased (3-hydroxyanthranilate)
Parent terms: is a chemical compound accumulation: increased
